Organism: Homo sapiens
Source: Enrichr library PFOCR Pathways 2023
Set type: genes read from a pathway figure of a published paper
Resource: https://pfocr.wikipathways.org/

Genes (20):
APC ASCC2 ATG5 AXIN2 CD44 DDX23 FILIP1L HMGB1 IFIT1 IFIT1BL1 IFIT1BL2 IFIT2 IRF9 ISG20 LGR5 MTOR NANOG OASL PAK1 SOX2

Set: PMC5835698 F2
Study: PMC5835698
